Gene list: decreased neuron number
Species: Mus musculus (genes given as human orthologs)
Database: Harmonizome dataset MPO Gene-Phenotype Associations
Description: fewer than normal numbers of the cells of the nervous system that receive, conduct, and transmit impulses (Mammalian Phenotype Ontology, MP_0008948)
Link: http://www.informatics.jax.org/searches/Phat.cgi?id=MP:0008948
Set type: phenotype
Association: gene-phenotype associations from phenotyping studies of knockout mice
Measurement: association by various assays depending on phenotype

Genes (259):
LOC102723475, SLC12A2, NXNL1, SIX1, TGFB2, SRRM4, ATP2B2, SEMA4A, SOX2, CSF1, PSAP, PRKN, FOXG1, HHAT, CPAP, RPL27A, HR, SLC12A7, ATXN7, SLC18A2, SLC26A4, ARSG, MAGOH, COL11A1, GUCA1A,
HERC1, SHH, KCNQ1, TMPRSS3, PDE6B, ZNF423, THRB, ATOH7, MYO7A, CCDC88A, SUMF1, GDNF, PRPH2, BCL2, FGF2, RORA, SMN1, SMOC1, CHRNA4, FASLG, DRD2, LHX6, TP73, GBX1, RND3,
FGF20, MECP2, NGFR, VIM, FEV, SCN8A, LRP8, STAM, GUCY1A1, ZDHHC17, RS1, ATF2, SLC1A1, PRNP, CNGA3, MITF, HOXA2, NTF4, NCOA6, MYO15A, PITX3, TYR, NTRK1, PRKAB1, VLDLR,
FOS, BDNF, NR4A3, LEPR, CHM, FEZF2, GRID2, ARCN1, LIF, POU4F2, SNCG, BARHL2, ADRB2, EIF4H, FOXN4, KCNJ6, ZIC2, CNTF, EYA1, NAGLU, PHYH, PFDN5, POMGNT1, NR4A2, LMX1A,
FGFR1, CERS1, NEUROG2, NTRK2, NKX6-1, RPGR, CNGB3, LAMA2, GPHN, TSHR, MIR96, RP1, FZD4, KISS1R, OLIG2, B4GALT2, CP, OPA3, KAT6B, NRL, PXDN, CNTFR, NPC2, PDE6A, LLGL1,
NXNL2, HMX2, PSEN1, NRG1, NTRK3, EGR3, RELN, CLP1, CLCN3, RORB, CADPS2, AIPL1, KIDINS220, DYNC1H1, EBF2, SLC1A3, PHOX2A, RLBP1, DMRTA2, TUBA1A, SLC17A8, STRA6, TRPC3, RPL24, IREB2,
RHO, ANK3, ESR2, ATXN1, PI4K2A, CRB1, NEFM, GUCY2D, SOD1, RET, TRIM2, KIF1B, GFI1, GDF15, SCYL1, GLRA1, COMMD3-BMI1, CLRN1, CAMK4, KIF5C, CTNNA2, LAMB2, CNGB1, CRLF1, EPG5,
USH2A, SERPINF1, CLN3, MERTK, PDE6C, OTX2, PURA, IGF1, GAL, ADCYAP1, NTF3, POU1F1, PRX, E2F1, ERBB3, FERD3L, GSDME, KL, C1QTNF5, VEGFA, HMX3, LYST, FMR1, MYO6, SNCA,
HOXC10, TNIK, CLCF1, GIT1, ACAN, TUB, EGFR, ATP8A2, AGTPBP1, SLC4A7, IGF1R, HEYL, ZDHHC13, RP1L1, ALS2, ALG10, CDKN2D, CLDN9, ISLR2, POU4F3, PAX2, INSM1, NDP, CDH23, PTPN6,
NPC1, SOX10, HOXB1, NMNAT2, RD3, HIPK2, ETV4, TRIB2, OPA1, WHRN, TULP1, SLC6A3, ATOH1, MYO3A, BHLHE22, USH1G, BCAR3, CYS1, GDPD5, LIFR, GFRA1, SLC26A5, OAT, PDE6G, KLK6,
KIT, GDF11, AFG3L2, LMX1B, PTF1A, CACNA2D2, JAG1, ZBTB18, EN1
